# negative regulation of phosphatase activity (GO:0010923)

Organism: Caenorhabditis elegans
Source: WormEnrichr library GO Biological Process GeneRIF Predicted zscore
Set type: genes predicted for the term from their co-expression with genes already linked to it

Genes (199):
tbc-9, T07F8.1, C18H2.2, ZK688.5, pik-1, rde-1, dhc-1, cua-1, pld-1, dcaf-1, Y75B8A.13, pifk-1A, cogc-1, tag-151, tra-2, sel-2, Y35H6.3, tbc-17, hum-2, mtm-10, rbc-2, reps-1, F01G4.4, osm-3, agef-1,
ssl-1, T05C3.2, C17H12.7, btf-1, srxa-3, lst-6, C16C8.21, C33E10.4, hpo-39, picd-1, met-2, Y48G1BM.8, ints-1, cmtr-1, cip-2A, fhip-1, K10C3.5, smg-3, lpd-3, Y105C5A.21, F25B4.3, K09E3.4, R05D3.12, vps-13A, ddx-19,
snpc-1.4, trr-1, fln-1, cand-1, C03A7.2, znfx-1, rod-1, noa-1, pole-1, Y57E12AL.3, bath-14, bltp-2, bath-34, iars-1, T08D2.8, uso-1, Y47H9C.9, eel-1, T24B8.7, B0511.12, Y39A1A.22, Y46E12BL.2, vps-11, rme-8, Y71F9B.6,
Y79H2A.4, ZK686.6, F46F11.1, hsp-110, Y79H2A.3, kdin-1, npp-6, vps-13D, let-363, Y37H9A.2, mtk-1, phka-1, K05C4.4, rig-4, dgk-4, clh-6, F54B3.1, cyk-3, phkb-1, Y92H12A.5, atm-1, WBGene00013922, W02H5.2, wrn-1, xpd-1,
M162.9, srz-4, vps-54, trpp-8, set-16, lrp-2, bath-11, smgl-1, rha-2, let-765, his-59, adpr-1, rin-1, Y71H2B.5, Y57A10A.4, scpr-1, F25B5.5, Y37H2A.7, jmjd-4, lrg-1, Y52B11A.11, lars-1, mig-38, trm-2A, srbc-58,
mlst-8, plx-1, gop-1, vps-50, ttc-37, vars-1, nrde-2, Y73B3A.2, wshc-4, C34C12.1, snf-6, gcn-1, ttc-7, top-3B, F48E8.4, ecps-1, rpi-2, atl-1, rhgf-3, dip-2, C28H8.3, zyg-9, rpoa-1, sosi-1, W03F9.1,
vps-18, smg-1, M03D4.5, F59H6.2, F55F10.1, Y75B8A.19, magu-1, epg-5, utp-20, Y71H2B.8, sqv-6, C33C12.11, apc-17, hecd-1, fbxa-203, alkb-8, pad-1, elpc-2, mdt-17, ubr-1, ubr-4, K06B9.4, pezo-1, K09H11.9, tftc-1,
ddb-1, Y43B11AR.3, trpp-11, Y54E10A.11, Y54E2A.4, duo-2, polq-1, cls-2, gcn-2, vps-8, K01A11.3, daf-2, snx-13, let-716, Y60A3A.11, Y61A9LA.12, cpsf-1, phkg-1, Y71G12B.13, attf-3, apc-1, toe-1, F09E5.10, rrf-3
